Organism: Homo sapiens
Source: miEAA, NPInter mature

microRNAs (1):
hsa-miR-331-3p

microRNA set: CFAP43
